Organism: Bos taurus
Source: Gene Ontology annotations
Aspect: biological process
Evidence codes: ISS sequence or structural similarity

Genes annotated directly (1):
- FOXO1 (forkhead box O1): involved in, ISS

Further genes annotated to more specific terms (30):
- CTNNBIP1 (catenin beta interacting protein 1)
- DHX36 (DEAH-box helicase 36)
- GTF2A1 (general transcription factor IIA subunit 1)
- GTF2A2 (general transcription factor IIA subunit 2)
- HMGB1 (high mobility group box 1)
- HNF1A (HNF1 homeobox A)
- KAT8 (lysine acetyltransferase 8)
- MED1 (mediator complex subunit 1)
- MED12 (mediator complex subunit 12)
- MED16 (mediator complex subunit 16)
- MED17 (mediator complex subunit 17)
- MED18 (mediator complex subunit 18)
- MED24 (mediator complex subunit 24)
- MED4 (mediator complex subunit 4)
- MYC (MYC proto-oncogene, bHLH transcription factor)
- PAXIP1 (PAX interacting protein 1)
- PIAS1 (protein inhibitor of activated STAT 1)
- PSMC6 (proteasome 26S subunit, ATPase 6)
- PWWP2A (PWWP domain containing 2A)
- SRF (serum response factor)
- SUB1 (SUB1 regulator of transcription)
- TAF3 (TATA-box binding protein associated factor 3)
- TAF4 (TATA-box binding protein associated factor 4)
- TAF4B (TATA-box binding protein associated factor 4b)
- TAF5 (TATA-box binding protein associated factor 5)
- TAF6 (TATA-box binding protein associated factor 6)
- TAF7 (TATA-box binding protein associated factor 7)
- TAF9 (TATA-box binding protein associated factor 9)
- ZNF451 (zinc finger protein 451)
- ZNHIT1 (zinc finger HIT-type containing 1)

GO term: regulation of transcription initiation by RNA polymerase II
Any process that modulates the rate, frequency or extent of a process involved in starting transcription from an RNA polymerase II promoter.
Identifier: GO:0060260
Synonyms: regulation of transcription initiation from RNA polymerase II promoter
Parent terms: is a regulation of transcription by RNA polymerase II; is a regulation of DNA-templated transcription initiation
Regulates: regulates transcription initiation at RNA polymerase II promoter
Child terms with annotated genes: regulation of transcriptional start site selection at RNA polymerase II promoter (1); regulation of RNA polymerase II transcription preinitiation complex assembly (2); positive regulation of transcription initiation by RNA polymerase II (25); negative regulation of transcription initiation by RNA polymerase II (4)
